Compound: KF 38789
Species: Homo sapiens
Database: Probes & Drugs

Targets (18):
- AMPC: biochemical pActivity 4.5
- MAPT (microtubule associated protein tau): biochemical pActivity 4.92
- RELA (RELA proto-oncogene, NF-kB subunit): biochemical pActivity 5.63
- SMN1 (survival of motor neuron 1, telomeric): biochemical pActivity 5.1
- HTT (huntingtin): biochemical pActivity 4.85
- NPSR1 (neuropeptide S receptor 1): biochemical pActivity 5.2
- LMNA (lamin A/C): biochemical pActivity 5.35
- TP53 (tumor protein p53): biochemical pActivity 5.5
- NFKB2 (nuclear factor kappa B subunit 2): biochemical pActivity 5.63
- NFKB1 (nuclear factor kappa B subunit 1): biochemical pActivity 5.63
- TGR: biochemical pActivity 4.25
- NPC1 (NPC intracellular cholesterol transporter 1): biochemical pActivity 5.25
- RORC (RAR related orphan receptor C): biochemical pActivity 4.82
- MEN1 (menin 1): biochemical pActivity 4.53
- ALOX15 (arachidonate 15-lipoxygenase): biochemical pActivity 5.5
- HPGD (15-hydroxyprostaglandin dehydrogenase): biochemical pActivity 4.8
- KMT2A (lysine methyltransferase 2A): biochemical pActivity 4.53
- ALDH1A1 (aldehyde dehydrogenase 1 family member A1): biochemical pActivity 4.4
